Organism: Homo sapiens
Source: DisGeNET, all sources
Class: Congenital Abnormality

Score 0.3 or more (1):
VPS13B

Score 0.1 to 0.3 (1):
COX6C

Score below 0.1, mostly text-mined (8):
- BBS1 (Bardet-Biedl syndrome 1)
- LYST (lysosomal trafficking regulator)
- ELANE (elastase, neutrophil expressed)
- SERPINB1 (serpin family B member 1)
- GPC3 (glypican 3)
- ICAM1 (intercellular adhesion molecule 1)
- MMP9 (matrix metallopeptidase 9)
- VEGFA (vascular endothelial growth factor A)

Disease: Cohen syndrome
UMLS: C0265223
